GO term: regulation of synaptic plasticity
Species: Rattus norvegicus
Database: Gene Ontology annotations
Description: A process that modulates synaptic plasticity, the ability of synapses to change as circumstances require. They may alter function, such as increasing or decreasing their sensitivity, or they may increase or decrease in actual numbers.
Identifier: GO:0048167
Parent terms: is a modulation of chemical synaptic transmission; is a regulation of biological quality
Child terms with annotated genes: negative regulation of synaptic plasticity (7); positive regulation of synaptic plasticity (15); regulation of neuronal synaptic plasticity (88); regulation of synaptic plasticity by chemical substance (2); long-term synaptic potentiation (181); long-term synaptic depression (23); regulation of synaptic scaling (1); regulation of long-term synaptic potentiation (56); regulation of long-term synaptic depression (29); regulation of short-term synaptic potentiation (1); short-term synaptic potentiation (6)
Aspect: biological process
Further genes annotated only to more specific terms: 312
Evidence codes: IBA biological aspect of ancestor; IDA direct assay; IEA electronic annotation; IEP expression pattern; IMP mutant phenotype; ISO sequence orthology; ISS sequence or structural similarity; NAS non-traceable author statement; TAS traceable author statement

Genes annotated directly (31):
- Jph4 (junctophilin 4): acts upstream of or within, ISO | involved in, IBA
- Crhr1 (corticotropin releasing hormone receptor 1): involved in, IMP PMID:17079348
- Jph3 (junctophilin 3): involved in, IBA
- Gria1 (glutamate ionotropic receptor AMPA type subunit 1): involved in, IMP PMID:12536214; NAS PMID:15269270
- Lzts1 (leucine zipper tumor suppressor 1): involved in, NAS PMID:12415013; IMP PMID:15703396; IBA
- Sipa1l1 (signal-induced proliferation-associated 1 like 1): involved in, IMP PMID:15703396; IMP PMID:18498738; IDA PMID:21382555; IBA
- Plat (plasminogen activator, tissue type): involved in, IEP PMID:12070304
- Eif4ebp2 (eukaryotic translation initiation factor 4E binding protein 2): involved in, IEA; ISO
- Grin3a (glutamate ionotropic receptor NMDA type subunit 3A): involved in, IDA PMID:25009255
- Mef2c (myocyte enhancer factor 2C): involved in, ISS; ISS (occurs in CA1 field of hippocampus); ISO
- Cabp1 (calcium binding protein 1): involved in, NAS PMID:11865310
- Cdk5 (cyclin-dependent kinase 5): involved in, IMP PMID:11675505; IMP PMID:18498738; IEA
- Grin1 (glutamate ionotropic receptor NMDA type subunit 1): acts upstream of or within, ISO | involved in, ISS; ISO
- Brsk1 (BR serine/threonine kinase 1): involved in, IEA; ISO
- Ntrk2 (neurotrophic receptor tyrosine kinase 2): involved in, IEA
- Syngap1 (synaptic Ras GTPase activating protein 1): involved in, IDA PMID:21382555
- Calb1 (calbindin 1): involved in, IMP PMID:15318329
- Drd2 (dopamine receptor D2): involved in, IEA
- Rasgrf1 (RAS protein-specific guanine nucleotide-releasing factor 1): involved in, IDA PMID:21382555; IBA
- Ntf4 (neurotrophin 4): involved in, NAS PMID:15193526
- Rapgef2 (Rap guanine nucleotide exchange factor 2): involved in, IDA PMID:21382555
- Camk2n2 (calcium/calmodulin-dependent protein kinase II inhibitor 2): involved in, TAS PMID:9724800
- Rara (retinoic acid receptor, alpha): involved in, IDA PMID:18957222
- Fgf14 (fibroblast growth factor 14): acts upstream of or within, IMP PMID:23831029
- Plk2 (polo-like kinase 2): involved in, TAS PMID:10523297; IMP PMID:18498738; IDA PMID:21382555; IBA; 2 more
- Grik1 (glutamate ionotropic receptor kainate type subunit 1): involved in, TAS PMID:12533604
- Sorcs3 (sortilin-related VPS10 domain containing receptor 3): involved in, IEA; ISO
- Plk3 (polo-like kinase 3): involved in, TAS PMID:10523297
- Grin2b (glutamate ionotropic receptor NMDA type subunit 2B): acts upstream of or within, ISO | involved in, ISO
- Ppt1 (palmitoyl-protein thioesterase 1): involved in, TAS PMID:12270687
- Nfatc4 (nuclear factor of activated T-cells 4): involved in, IMP PMID:12954875

Genes annotated directly: acts upstream of or within, ISO (29):
Kcnq2, Lypd6, Dipk1c, Shank3, Vps13a, Itpka, P2rx3, Clptm1, Nolc1, Gipc1, Myo6, Hrh1, Psen1, Dag1, Hrh2, Kcnq3, Psen2, Cd2ap, Htt, Alg13, Ctnnd2, Zzef1, Large1, Chrna2, Bdnf,
Atp2b2, Baiap2, Rgs19, Mecp2

Genes annotated directly: involved in, ISO (11):
Adgrb1, Best1, C11h22orf39, Chrdl1, Cpeb3, Grin2c, Igsf11, Kat2a, Map1a, Oxtr, Ube3a

Genes annotated directly: involved in, ISS; ISO (9):
Ace, Calb2, Calhm2, Drd1, F2r, Grin2a, Grin3b, Ptn, Sctr

Genes annotated directly: involved in, ISS; IEA; ISO (7):
Atf4, Ghsr, Grin2d, Npas4, Sct, Slc38a1, Ywhag
